Early-onset progressive diffuse brain atrophy-microcephaly-muscle weakness-optic atrophy syndrome ORPHA:496641
Homo sapiens, Enrichr library Orphanet Augmented 2021

Set type: genes associated with a disease
Resource: http://www.orphadata.org/

Genes (101):
- AP3D1 (adaptor related protein complex 3 subunit delta 1)
- ARFGAP1 (ARF GTPase activating protein 1)
- ARHGAP33 (Rho GTPase activating protein 33)
- ATP13A1 (ATPase 13A1)
- BOP1 (BOP1 ribosomal biogenesis factor)
- BRAT1 (BRCA1 associated ATM activator 1)
- BRF1 (BRF1 general transcription factor IIIB subunit)
- BTBD2 (BTB domain containing 2)
- CABIN1 (calcineurin binding protein 1)
- CAD (carbamoyl-phosphate synthetase 2, aspartate transcarbamylase, and dihydroorotase)
- CCAR2 (cell cycle and apoptosis regulator 2)
- CEP131 (centrosomal protein 131)
- CHTF18 (chromosome transmission fidelity factor 18)
- CPSF1 (cleavage and polyadenylation specific factor 1)
- CTBP1 (C-terminal binding protein 1)
- DAZAP1 (DAZ associated protein 1)
- DCTN1 (dynactin subunit 1)
- DHX30 (DExH-box helicase 30)
- DUS1L (dihydrouridine synthase 1 like)
- EDC4 (enhancer of mRNA decapping 4)
- EEF2 (eukaryotic translation elongation factor 2)
- EHMT2 (euchromatic histone lysine methyltransferase 2)
- EXOC7 (exocyst complex component 7)
- FAAP100 (FA core complex associated protein 100)
- FASN (fatty acid synthase)
- FBF1 (Fas binding factor 1)
- FOXK2 (forkhead box K2)
- GCN1 (GCN1 activator of EIF2AK4)
- GIT1 (GIT ArfGAP 1)
- GPS1 (G protein pathway suppressor 1)
- GTF3C1 (general transcription factor IIIC subunit 1)
- HCFC1 (host cell factor C1)
- ILF3 (interleukin enhancer binding factor 3)
- INO80E (INO80 complex subunit E)
- INPP5E (inositol polyphosphate-5-phosphatase E)
- INTS1 (integrator complex subunit 1)
- INTS11 (integrator complex subunit 11)
- KAT2A (lysine acetyltransferase 2A)
- KHSRP (KH-type splicing regulatory protein)
- KLHL17 (kelch like family member 17)
- LLGL1 (LLGL scribble cell polarity complex component 1)
- LRRC14 (leucine rich repeat containing 14)
- LRRC45 (leucine rich repeat containing 45)
- LZTR1 (leucine zipper like post translational regulator 1)
- MCM3AP (minichromosome maintenance complex component 3 associated protein)
- MLLT1 (MLLT1 super elongation complex subunit)
- MTA1 (metastasis associated 1)
- MUM1
- MYBBP1A (MYB binding protein 1a)
- NCLN (nicalin)
- NELFB (negative elongation factor complex member B)
- NUMA1 (nuclear mitotic apparatus protein 1)
- PELP1 (proline, glutamate and leucine rich protein 1)
- PHRF1 (PHD and ring finger domains 1)
- PLCG1 (phospholipase C gamma 1)
- POLRMT (RNA polymerase mitochondrial)
- PPP2R5D (protein phosphatase 2 regulatory subunit B'delta)
- PRKCSH (PRKCSH beta subunit of glucosidase II)
- PRPF6 (pre-mRNA processing factor 6)
- PRR12 (proline rich 12)
- PRRC2A (proline rich coiled-coil 2A)
- PRRC2B (proline rich coiled-coil 2B)
- PTOV1 (PTOV1 extended AT-hook containing adaptor protein)
- RABL6 (RAB, member RAS oncogene family like 6)
- RANGAP1 (Ran GTPase activating protein 1)
- RECQL4 (RecQ like helicase 4)
- RHOT2 (ras homolog family member T2)
- RNF40 (ring finger protein 40)
- RPAP1 (RNA polymerase II associated protein 1)
- SBF1 (SET binding factor 1)
- SCAP (SREBF chaperone)
- SCRIB (scribble planar cell polarity protein)
- SMPD4 (sphingomyelin phosphodiesterase 4)
- SNRNP200 (small nuclear ribonucleoprotein U5 subunit 200)
- SNRNP70 (small nuclear ribonucleoprotein U1 subunit 70)
- SPPL2B (signal peptide peptidase like 2B)
- SRRT (serrate, RNA effector molecule)
- STK25 (serine/threonine kinase 25)
- SYMPK (symplekin scaffold protein)
- TAB1 (TGF-beta activated kinase 1 (MAP3K7) binding protein 1)
- TAF1C (TATA-box binding protein associated factor, RNA polymerase I subunit C)
- TAF6 (TATA-box binding protein associated factor 6)
- TBCD (tubulin folding cofactor D)
- TBL3 (transducin beta like 3)
- TELO2 (telomere maintenance 2)
- THOP1 (thimet oligopeptidase 1)
- TMEM201 (transmembrane protein 201)
- TMEM94 (transmembrane protein 94)
- TTLL12 (tubulin tyrosine ligase like 12)
- UBA1 (ubiquitin like modifier activating enzyme 1)
- UBE2O (ubiquitin conjugating enzyme E2 O)
- UBTF (upstream binding transcription factor)
- USP5 (ubiquitin specific peptidase 5)
- VARS1 (valyl-tRNA synthetase 1)
- VARS2 (valyl-tRNA synthetase 2, mitochondrial)
- WDR5 (WD repeat domain 5)
- WDR6 (WD repeat domain 6)
- WIZ (WIZ zinc finger)
- ZDHHC8 (zDHHC palmitoyltransferase 8)
- ZMYM3 (zinc finger MYM-type containing 3)
- ZNF512B (zinc finger protein 512B)
